Compound: PD063168
Species: Homo sapiens
Database: Probes & Drugs

Targets (13):
- CHRM1 (cholinergic receptor muscarinic 1): biochemical pActivity 5.28
- CHRM2 (cholinergic receptor muscarinic 2): biochemical pActivity 5.28
- CHRM3 (cholinergic receptor muscarinic 3): biochemical pActivity 5.28
- CHRM4 (cholinergic receptor muscarinic 4): biochemical pActivity 5.28
- CHRM5 (cholinergic receptor muscarinic 5): biochemical pActivity 5.28
- DRD1 (dopamine receptor D1): biochemical pActivity 8.55
- DRD2 (dopamine receptor D2): biochemical pActivity 8.6; cellular pActivity 9.01
- DRD3 (dopamine receptor D3): biochemical pActivity 8.78; cellular pActivity 8.19
- DRD4 (dopamine receptor D4): biochemical pActivity 7.3
- DRD5 (dopamine receptor D5): biochemical pActivity 7.3
- HTR2A (5-hydroxytryptamine receptor 2A): cellular pActivity 8.53
- HTR7 (5-hydroxytryptamine receptor 7): biochemical pActivity 7.2
- SIGMAR1 (sigma receptor chaperone 1): biochemical pActivity 7.28
